# ZNF287 (zinc finger protein 287)

Organism: Homo sapiens
Source: ChEA3 tissue library, lymphatic
Content: genes co-expressed with the factor in samples of this tissue

Co-expressed genes (300):
ZNF625-ZNF20, HACL1, ARL6IP5, PRMT6, ARL6, SHLD3, TVP23B, ABHD13, RCHY1, MAPDA, KBTBD3, IST1, SFR1, TES, ATG5, ZSCAN9, FYTTD1, GNPDA2, RPA2, GIN1, PPCDC, DUSP12, FAM185BP, HSPE1-MOB4, VTA1,
PYURF, CD164, OTUD6B, YWHAZ, ZNF749, RP11-366M4.11, ZBTB9, IL4I1, TEC, DHX35, GPR68, TINF2, TSEN15, SLC61A1, PRORP, AC096582.9, STK26, AMMECR1, CGRRF1, B9D2, PIGS, TRGC1, C14orf119, BMS1P16, RBM45,
CDC42, ZFP36L1, PEX2, TSNAX, ZCCHC4, STARD3NL, UEVLD, CHIC1, ELP1, STK17B, ELOVL5, TMEM9B, TXK, AAGAB, ATAD1, FPGT, COMMD8, TSPYL4, CKLF-CMTM1, CCNDBP1, NGDN, GDAP1, TRIM21, PAPSS1, UNC50,
DCLRE1A, PPIAP29, NAT1, SLC35B3, KRT86, CNOT7, AGK, EID3, RAPGEF6, CORO2A, KLHL28, RP11-452D12.1, ZNF615, MBNL1, GAB3, PSMD10, SACM1L, RABL3, TNFSF10, UBE3B, ZNF726, GOLGA8K, RP11-178C3.1, RUNX2, PCMT1,
LDAH, BCLAF1, RNF34, ANKRA2, LA16C-3G11.7, ZNF304, EXOC8, EIPR1, FBXO38, CNBP, OSM, VPS45, FASTKD5, SCYL3, IL2RG, STN1, BMAL1, LST1, LIF, JAGN1, RP11-217O12.1, POLR3F, METTL23, PIM2, MRFAP1L1,
DNTTIP2, IFITM1, MARS2, POTEKP, ABHD15, POM121L14P, NDUFAF7, TRDC, MSANTD4, ACTR10, CCR8, CASTOR1, THUMPD1, FAM185A, UBA3, TOR1A, LAMTOR3, SNRNP27, CSF2, RP3-323K23.3, MBLAC2, NAP1L5, KB-1396H2.2, UBB, ZSWIM3,
FRG1BP, SDF2, RTP4, POLR1F, CNOT9, ACTG1P14, RP11-745O10.4, FSBP, MICU2, GMCL1, YWHAQ, RP11-798G7.4, KRT81, PRH1, POLR2G, MYL12A, ZC3H11B, UBIAD1, SLA, PTPN7, TNFSF4, C3orf18, DAZAP2, MFF, TEX30,
TIAM1, LRRC8D, SELENOT, CALHM2, CCR6, GOLGA7, GGACT, ALKBH1, PARP9, TNFRSF18, KRT85, RP11-193H5.8, PET117, ERCC3, ACOT8, MYCBP, ACTR6, HMGN4, ETAA1, TBPL1, CDK7, HLA-W, MTND5P2, SMAP1, EMBP1,
PTGDR, ZDHHC6, RP11-835E18.4, CYB561D2, REEP5, UBAC2, CDPF1, ENOPH1, MYD88, TNFSF11, STK24P1, CD58, GORAB, APTX, SNX14, NPRL2, GIT2, CRACR2A, LMAN2L, YWHAZP6, IL23R, RABIF, M6PR, EEF1AKMT2, SERINC1,
DCAF11, ATP5F1EP2, RBPJ, AC015688.3, ATF7IP2, MAP3K7, CD300C, UBLCP1, MLLT10P1, VEZT, FXYD5, DPF3, CTAGE11P, TRAFD1, RP11-234B24.6, TMPRSS3, UBE4A, RP11-995C19.2, NXT1, RP11-500M8.7, ZSCAN21, C5orf22, C1GALT1, CKLF, PDCD2L,
CLIC1, TNFRSF4, DCUN1D1, TAS2R14, ST7L, CACNA2D4, ARL14EP, RP11-599B13.6, TPP2, IFITM2, PIGV, ZNF16, RAP1B, METTL14, ZNF597, SRP72P2, CNOT8, TMEM229B, LDHAL6CP, PPP6C, INPP4B, XBP1P1, NUP54, SEMA4F, RORC,
USP38, RPL5P6, PDE6G, ID2, CTD-2313D3.1, NCOA2, UPRT, NMI, GTF2H1, CAPG, ZSCAN25, IPCEF1, GIMAP6, S100A4, KATNA1, AC013264.1, ACAT2, FAM120B, SAXO6, TMIGD2, AC002366.3, VMA22, ALG6, ZNF764, DRG1
